Organism: Homo sapiens
Source: DisGeNET, all sources
Class: Neoplastic Process

Score 0.1 to 0.3 (4):
STS CDKN2A PYCARD H3P10

Score below 0.1, mostly text-mined (90):
PMEL, STIL, PDXP, TP53, SERPIND1, HLA-DRB1, PSMA1, CADM1, CYCSP38, DAPK1, EGFR, GSTT1, KRT7, NOS1, NOS2, TERC, PCDH10, RBM45, ZNF582, ADCYAP1, PARP1, BAG1, BRCA1, BUB1B, LRBA,
CTNNB1, ACE, NQO1, DLG1, DLX4, DNMT3B, EPO, EPOR, ERBB2, EZH2, FCGR3A, GP1BB, GSTM1, HIC1, HLA-B, HLA-DQB1, IBSP, ID1, IGF1R, IGF2, IL10, LGALS3, MAD2L1, MAL, MCM2,
MGMT, MMP9, MTHFR, MVD, MXI1, MYC, NNMT, PAX1, PCNA, RB1, SALL1, SIM1, SLPI, SNAI1, SOD2, SOX2, SOX11, SP1, TERT, THBS1, TNF, UBE2N, VIP, ZAP70, CCNA1,
KLF2, CTCF, RASSF1, MKRN1, ZMYND10, RIPK4, TCIM, MIB1, RUBCNL, TET1, MIR137, MIR203A, MIR205, MIR193B, MIR1266

Disease: Low Grade Squamous Intraepithelial Neoplasia
UMLS: C1302773
